Organism: Escherichia coli K-12
Source: Gene Ontology annotations
Aspect: biological process
Evidence codes: IDA direct assay; IEA electronic annotation

Genes annotated directly (4):
- torA (trimethylamine N-oxide reductase 1): involved in, IDA PMID:17850256
- kefC (K(+) : H(+) antiporter KefC): acts upstream of or within, IDA PMID:10632882
- torC (cytochrome c menaquinol dehydrogenase TorC): involved in, IDA PMID:17850256
- nhaA (Na(+):H(+) antiporter NhaA): involved in, IEA

Complexes and other annotated entities (1):
- Trimethylamine-N-oxide reductase TorAC complex: involved in, IDA PMID:17850256

Further genes annotated to more specific terms (8):
adiA, gadA, gadC, kefB, gadB, yjcE, kefF, kefG

GO term: regulation of pH
Any process involved in the maintenance of an internal equilibrium of hydrogen ions, thereby modulating the internal pH, within an organism or cell.
Identifier: GO:0006885
Synonyms: hydrogen ion homeostasis
Parent terms: is a monoatomic cation homeostasis; is a biological regulation
Child terms with annotated genes: regulation of intracellular pH (10)
